# NAD+

Organism: Homo sapiens
Source: Harmonizome dataset MW Enzyme Metabolite Associations
Set type: metabolite
Association: protein-metabolite associations from low-throughput or high-throughput metabolomics studies
Measurement: association by data aggregation

Genes (107):
AASS, ADH1A, ADH1B, ADH1C, ADH4, ADH6, ADH7, AKR1B1, AKR1B10, AKR1C1, AKR1C3, AKR1C4, ALDH1A1, ALDH1A2, ALDH1A3, ALDH1B1, ALDH2, ALDH3A1, ALDH3A2, ALDH4A1, ALDH5A1, ALDH6A1, ALDH7A1, ALDH9A1, AMT,
BDH1, BLVRA, BLVRB, BST1, CYB5R3, CYP1A1, CYP1B1, DHCR7, DHFR, DHFR2, DHRS9, DHTKD1, DLAT, DLD, DLST, EHHADH, ENPP1, G6PD, GAPDH, GAPDHS, GCSH, GLDC, GLUD1, GPD1, GPD1L,
GRHPR, GSR, HADHA, HIBADH, HSD11B2, HSD17B1, HSD17B10, HSD17B12, HSD17B4, HSD17B6, HSD17B7, HSD3B1, HSD3B2, HSD3B7, IDH3A, IDH3B, IDH3G, LDHA, LDHAL6A, LDHB, LIG1, MDH1, MDH2, ME2, MTHFD2,
NADK, NADSYN1, NDUFS1, NDUFS2, NDUFS3, NDUFS7, NDUFS8, NDUFV1, NDUFV2, NMNAT1, NMNAT2, NMNAT3, NNT, NQO1, NUDT12, OGDH, PDHA1, PDHB, PGD, PHGDH, PYCR1, PYCR2, QDPR, RDH10, RDH16,
RDH5, SDR16C5, SIRT1, SIRT3, SORD, TYR, UGDH

Link: https://www.kegg.jp/entry/C00003
